developmental and epileptic encephalopathy 81
Rattus norvegicus, Alliance of Genome Resources disease annotations

A developmental and epileptic encephalopathy characterized by onset in the first days or months of life of severe refractory seizures, little developmental progress, cerebral atrophy, impaired myelination, thin corpus callosum, and progressive leukoencephalopathy that has material basis in homozygous or compound heterozygous mutation in the DMXL2 gene on chromosome 15q21.2.

Identifier: DOID:0112217
Synonyms: DEE81; early infantile epileptic encephalopathy 81; EIEE81
Parent terms: is a early infantile epileptic encephalopathy; is a autosomal recessive disease; is a developmental and epileptic encephalopathy
Evidence codes: IEA electronic annotation

Associated genes (1):
- Dmxl2 (Dmx-like 2): implicated via orthology, IEA based on DMXL2 (Hsa)
